Organism: Homo sapiens
Source: Enrichr library Rare Diseases AutoRIF ARCHS4 Predictions
Set type: genes associated with a disease
Resource: https://amp.pharm.mssm.edu/geneshot/

Genes (200):
SLC45A2, OSTM1, DDR2, DCT, CDH19, BCL7B, TBC1D7, SYTL4, SRPX, CD47, SELENON, FARP2, PRAME, RNF152, PHACTR1, MFSD12, EVC, ABHD17AP1, GPR143, PPFIBP1, TFAP2A, SLC5A4, CD63, PAX3, GSTP1,
MICAL3, EMILIN1, CTTN, ANKRD28, CDK2, SASH1, SERPINE2, NQO1, KRT18P26, MMP14, CYGB, RP11-749H20.3, ASIC4, CYP46A1, CRYL1, MTHFD1L, PRDM7, ASAH1, TRIM51, THBS2, GLMP, NRP2, CMAHP, SH3PXD2B, PMP22,
KIFC3, TDRD12, ST3GAL4, SLC41A3, P2RX7, PTPRU, MAGEC1, RGS12, MED15, SPATA7, CSPG4, RPS6KA2, FMN1, CECR7, HERC2P4, FRG2DP, CD44, MAP3K6, ERBB3, TYR, MYO5A, HMCN1, SLC18B1, ABL2, GPNMB,
MMP17, TANC1, BACE2, DAB2, MIA, CRTAP, AC006509.7, ECM1, ROPN1B, RP11-726G1.1, NAV2, GDNF, SAT1, CLCN7, PMEL, ITPKB, AVPI1, PLOD3, RGR, PARVA, C10orf90, TGFB1I1, MTO1, ANXA5, SLC9A3,
PLEKHA4, ABCB5, ST6GALNAC2, TEKTIP1, STOM, LMNA, SGK1, SZT2, GON4L, SPSB1, LAMA4, SEZ6, GMPR, CABLES1, GAS2L1, ACY3, TBC1D16, RAB32, PIR, DSTYK, TYRP1, AC090505.5, GPR137B, GAPDHS, HOXD8,
TRAPPC3L, RAB38, CD81, APOD, DENND2B, TIMP2, EMP1, ADAM32, MITF, SCIN, ZNF707, MELTF, CYTH3, LRRC32, VAT1, NBL1, BIRC7, SH3TC2, HELT, TRAK2, EDNRB, FKBP9, SLC16A6, TTYH3, FTH1,
FBXO15, EXOC3, ERO1A, COL11A2, RTCB, RP11-142C4.5, MAGEA12, FAM167B, OCA2, HEXA, C1orf198, RP11-574M7.1, TRPM1, PDGFRB, S100A1, LZTS1, MPZ, PHLDB1, SMIM2, ATP6V1E2, SNAI2, RETSAT, SLC24A5, MYO10, MSRB3,
PLGRKT, EPS8, UCN2, SCARF2, TUBGCP3, CTSA, ALX1, BOP1, RXRG, MTMR2, ST3GAL6, SOX10, ROPN1, PTTG1IP, LIMS2, HMG20B, MCAM, AEBP1, SDC3, ABCD1, LEPROT, MLANA, BCAN, TMED3, CALHM5

Gene list: White forelock with malformations
